Cystadenoma, Serous
Homo sapiens, Enrichr library DisGeNET

Set type: genes associated with a disease
Resource: https://www.disgenet.org

Genes (13):
- MIR21 (microRNA 21)
- BRAF (B-Raf proto-oncogene, serine/threonine kinase)
- TKT (transketolase)
- FSHR (follicle stimulating hormone receptor)
- AR (androgen receptor)
- CDKN2A (cyclin dependent kinase inhibitor 2A)
- SMAD4 (SMAD family member 4)
- RASSF1 (Ras association domain family member 1)
- VHL (von Hippel-Lindau tumor suppressor)
- CCL22 (C-C motif chemokine ligand 22)
- TP53 (tumor protein p53)
- KRAS (KRas proto-oncogene, GTPase)
- PAEP (progestagen associated endometrial protein)
